Organism: Gallus gallus
Source: Gene Ontology annotations
Aspect: biological process
Evidence codes: IMP mutant phenotype

Genes annotated directly (1):
- HTR1F (5-hydroxytryptamine receptor 1F): involved in, IMP PMID:34207786

GO term: negative regulation of prolactin secretion
Any process that stops, prevents or reduces the frequency, rate or extent of prolactin secretion.
Identifier: GO:1902721
Synonyms: down regulation of prolactin secretion; down-regulation of prolactin secretion; downregulation of prolactin secretion
Parent terms: is a negative regulation of protein secretion; is a negative regulation of peptide hormone secretion
Regulates: negatively regulates prolactin secretion
